bis(5'-nucleosyl)-tetraphosphatase (asymmetrical) activity
Candida dubliniensis CD36, Gene Ontology annotations

Catalysis of the reaction: P(1),P(4)-bis(5'-nucleosyl)tetraphosphate + H2O = NTP + NMP. Acts on bis(5'-guanosyl)-, bis(5'-xanthosyl)-, bis(5'-adenosyl)- and bis(5'-uridyl)-tetraphosphate.

Identifier: GO:0004081
Parent terms: is a bis(5'-nucleosyl)-tetraphosphatase activity
Aspect: molecular function
Evidence codes: IEA electronic annotation

Genes annotated directly (1):
- CD36_86130 (HIT family protein): enables, IEA
